Organism: Homo sapiens
Source: Enrichr library PFOCR Pathways 2023
Set type: genes read from a pathway figure of a published paper
Resource: https://pfocr.wikipathways.org/

Genes (9):
EGFR, BAD, MYCN, EGF, CASR, ALK, STAT3, NGF, BDNF

Gene set: PMC4491686 F3
Study: PMC4491686
